Organism: Mus musculus
Source: Alliance of Genome Resources curated wild-type expression
Aspect: anatomical structure

Genes expressed here (1):
- Ly6e (lymphocyte antigen 6 family member E): (TS28, RT-PCR) PMID:28679758

Structure: cervical lymph node
Identifier: EMAPA:36802
Parent terms: is a lymph node
